regulation of response to oxidative stress
Homo sapiens, miEAA, miRPathDB GO Biological process mature

microRNAs (35):
- hsa-miR-494-3p
- hsa-miR-23b-3p
- hsa-miR-200b-3p
- hsa-miR-26b-5p
- hsa-miR-138-5p
- hsa-miR-4638-3p
- hsa-miR-31-5p
- hsa-miR-378f
- hsa-miR-126-3p
- hsa-miR-422a
- hsa-miR-200c-3p
- hsa-miR-210-3p
- hsa-miR-378a-3p
- hsa-miR-875-5p
- hsa-miR-331-3p
- hsa-miR-223-3p
- hsa-miR-133b
- hsa-miR-34a-3p
- hsa-miR-23a-3p
- hsa-miR-378b
- hsa-miR-34a-5p
- hsa-miR-378h
- hsa-miR-181a-5p
- hsa-miR-378i
- hsa-miR-625-3p
- hsa-miR-1179
- hsa-miR-144-3p
- hsa-miR-378d
- hsa-miR-155-5p
- hsa-miR-451a
- hsa-miR-378c
- hsa-miR-22-3p
- hsa-miR-378e
- hsa-miR-6826-5p
- hsa-miR-27a-3p
